Organism: Xenopus tropicalis
Source: Gene Ontology annotations
Aspect: biological process
Evidence codes: IBA biological aspect of ancestor

Genes annotated directly: involved in, IBA (6):
- cdk2ap2 (cyclin-dependent kinase 2 associated protein 2)
- rb1 (retinoblastoma 1)
- rbl2 (retinoblastoma-like 2)
- kank2 (KN motif and ankyrin repeat domains 2)
- rbl1 (retinoblastoma-like 1)
- myo16 (myosin XVI)

Further genes annotated to more specific terms (3):
- fbxo31 (F-box protein 31)
- wac (WW domain containing adaptor with coiled-coil)
- plk3 (polo-like kinase 3)

GO term: negative regulation of G1/S transition of mitotic cell cycle
Any signaling pathway that decreases or inhibits the activity of a cell cycle cyclin-dependent protein kinase to modulate the switch from G1 phase to S phase of the mitotic cell cycle.
Identifier: GO:2000134
Parent terms: is a negative regulation of mitotic cell cycle phase transition; is a negative regulation of cell cycle G1/S phase transition; is a regulation of G1/S transition of mitotic cell cycle
Regulates: negatively regulates G1/S transition of mitotic cell cycle
Child terms with annotated genes: mitotic G1/S transition checkpoint signaling (3)
